# AFP ALB positive cells in Placenta

Organism: Homo sapiens
Source: Enrichr library Descartes Cell Types and Tissue 2021
Set type: marker genes of a cell type
Resource: https://descartes.brotmanbaty.org/bbi/human-gene-expression-during-development/

Genes (251):
MT1H, TRHDE, APOA2, PEBP1, CALY, MSI1, KHK, APOC1P1, MMAB, RPS15AP6, CYP4A11, F12, ITIH3, NBEAP1, MEP1A, SLC37A4, ESPN, TDO2, MT1G, KCNK9, SLC38A3, HPX, SRSF10, SERPINC1, GSTA1,
PLG, ZSCAN22, HBZ, SAXO4, SERPIND1, ALDOB, SCD, EPPK1, F2, VMA12, SLC2A2, BEX5, C5, ADH4, DGCR11, DDC, PRG4, HULC, FMO5, ALDH6A1, ADH6, FGB, ABCC2, HRG, RASA4CP,
LDOC1, HBM, CYP3A7, MST1, KLB, CPN1, BCHE, SERPINA5, G6PC1, BDH1, C17orf75, SERPINA4, SLC13A5, SLCO1B3, LEAP2, CYP4F3, HNF4A, SNAP25-AS1, IDI1, SERPINF2, MT1X, SLITRK2, PGRMC1, SPP2, NAT1,
PIK3C2G, SNORC, ALB, ASAH2B, LRG1, GSTZ1, HSD17B11, MASP2, ACADSB, SLC6A1, SLC23A1, ENPP7P5, CYP39A1, MLXIPL, CPB2-AS1, APOB, ACTR8, SYNE3, ABCB11, ZNF503-AS2, PAH, ATF5, TFR2, LIPC, ASGR2,
PAQR9, COL2A1, SLC38A4, CD302, VTN, SLC22A25, AKR1C3, ANGPTL3, ASGR1, RNU7-16P, C4BPB, SMLR1, ARG1, SEMA4G, SMIM1, GOLT1A, APOC3, MVK, MT2A, ADH1A, FGA, CYP8B1, FABP1, SLC30A10, FAHD2B,
FLRT3, PRPS1, SLC39A5, STEAP2-AS1, ZNF436-AS1, TENM1, MT1F, HMGCS2, RBP4, SARDH, AFP, AMN, TRIM55, ITIH1, ST8SIA3, CBS, TMEM97, TMEM161A, MAT1A, AK4, SLC22A9, SLCO1B1, FTCD, SERPINA1, AHSG,
GLIS1, ETFBKMT, SPRYD4, REEP6, KNG1, TM4SF5, BHMT, PLAAT2, AHSP, AGT, GLYCTK, SEZ6, APOA1, MST1P2, CDHR2, TF, TM4SF4, PIMREG, KLHL31, ERICH6B, PROX1, MT1E, DIRAS3, DPYS, GC,
ERP27, SLC5A11, HJV, PRODH2, SERPINA10, MRPL23-AS1, SYCN, SLC22A1, FGG, SULT1E1, UGT2B4, HPD, CPB2, MTTP, CPS1, HCN4, ITIH2, ACY1, PBLD, AGXT, NTNG2, HES5, MPST, SLC51A, A1CF,
ALDH1L1, MSMO1, PNPLA3, AMDHD1, MIR9-1HG, C8A, MAT2A, TTR, TM7SF2, BAAT, SOAT2, SERPINA6, SLC17A6, DIO1, GLS2, PRAP1, SIRT4, SLC26A1, PROC, SSUH2, DRD4, ALDH4A1, RND2, DGAT2, MAMSTR,
PHYH, APOH, XPNPEP2, ABCC6, GPAM, GPN1, BEX1, DHCR24, FGFR4, KLKB1, GPER1, APOM, F13B, DHCR7, ZNF365, CHRNA7, AMBP, HMGB1P8, FZD5, ASS1, SLC7A9, AKR1C2, PAOX, RIDA, TMPRSS6,
ADAMTS16
